TG(20:3n6/20:4(8Z,11Z,14Z,17Z)/o-18:0)
Homo sapiens, Harmonizome dataset HMDB Metabolites of Enzymes

Link: http://www.hmdb.ca/metabolites/HMDB53964
Set type: metabolite
Association: protein-metabolite associations by manual literature curation
Measurement: association by literature curation

Genes (34):
- APOA1 (apolipoprotein A1)
- APOA4 (apolipoprotein A4)
- APOA5 (apolipoprotein A5)
- APOB (apolipoprotein B)
- APOC3 (apolipoprotein C3)
- APOE (apolipoprotein E)
- CD36 (CD36 molecule (CD36 blood group))
- CEL (carboxyl ester lipase)
- CES1 (carboxylesterase 1)
- CETP (cholesteryl ester transfer protein)
- CPT1A (carnitine palmitoyltransferase 1A)
- CPT1B (carnitine palmitoyltransferase 1B)
- CPT2 (carnitine palmitoyltransferase 2)
- DGAT1 (diacylglycerol O-acyltransferase 1)
- DGAT2 (diacylglycerol O-acyltransferase 2)
- LIPA (lipase A, lysosomal acid type)
- LIPC (lipase C, hepatic type)
- LIPE (lipase E, hormone sensitive type)
- LIPF (lipase F, gastric type)
- LIPG (lipase G, endothelial type)
- LPL (lipoprotein lipase)
- MGLL (monoglyceride lipase)
- MOGAT1 (monoacylglycerol O-acyltransferase 1)
- MOGAT2 (monoacylglycerol O-acyltransferase 2)
- MOGAT3 (monoacylglycerol O-acyltransferase 3)
- MTTP (microsomal triglyceride transfer protein)
- P4HB (prolyl 4-hydroxylase subunit beta)
- PLB1 (phospholipase B1)
- PNLIP (pancreatic lipase)
- PNLIPRP1 (pancreatic lipase related protein 1)
- PNLIPRP2 (pancreatic lipase related protein 2 (gene/pseudogene))
- PNPLA3 (patatin like domain 3, 1-acylglycerol-3-phosphate O-acyltransferase)
- PNPLA4 (patatin like domain 4, phospholipase and triacylglycerol lipase)
- SLC27A1 (solute carrier family 27 member 1)
